Abnormal intestine morphology
Homo sapiens, Human Phenotype Ontology gene annotations

An abnormality of the intestine. The closely related term enteropathy is used to refer to any disease of the intestine.

Identifier: HP:0002242
Synonyms: Abnormality of the intestine; Enteropathy
Parent terms: is a Abnormal gastrointestinal tract morphology
Child terms with annotated genes: Abnormal small intestine morphology (230); Abnormal large intestine morphology (456); Intestinal malrotation (164); Intussusception (11); Volvulus (21); Intestinal bleeding (6); Intestinal lymphangiectasia (5); Intestinal pseudo-obstruction (36); Intestinal obstruction (83); Multiple intestinal neurofibromatosis (1); Bowel diverticulosis (39); Intestinal edema (2); Intestinal hypoplasia (23); Intestinal polyp (48); Intestinal atresia (70); Intestinal lymphoid nodular hyperplasia (2); Abnormal enteric nervous system morphology (152); Abnormal intestinal smooth muscle morphology (4); Intestinal perforation (22); Intestinal fistula (43); Enteric anendocrinosis (1)
Further genes annotated only to more specific terms: 762

Genes with this phenotype in their diseases (38):
- AP1B1 (adaptor related protein complex 1 subunit beta 1): MEDNIK syndrome (ORPHA:171851, very frequent)
- AP1S1 (adaptor related protein complex 1 subunit sigma 1): MEDNIK syndrome (ORPHA:171851, very frequent)
- CASZ1 (castor zinc finger 1): 1p36 deletion syndrome (ORPHA:1606, occasional)
- CD3G (CD3 gamma subunit of T-cell receptor complex): combined immunodeficiency due to CD3gamma deficiency (OMIM:615607, occasional)
- CD55 (CD55 molecule (Cromer blood group)): protein-losing enteropathy (OMIM:226300)
- EDN3 (endothelin 3): Waardenburg-Shah syndrome (ORPHA:897, very frequent)
- EDNRB (endothelin receptor type B): Waardenburg-Shah syndrome (ORPHA:897, very frequent)
- FGF20 (fibroblast growth factor 20): Renal agenesis, bilateral (ORPHA:1848, frequent)
- FOXP3 (forkhead box P3): Immune dysregulation-polyendocrinopathy-enteropathy-X-linked syndrome (ORPHA:37042, frequent)
- GABRD (gamma-aminobutyric acid type A receptor subunit delta): 1p36 deletion syndrome (ORPHA:1606, occasional)
- GFRA1 (GDNF family receptor alpha 1): Renal agenesis, bilateral (ORPHA:1848, frequent)
- GREB1L (GREB1 like retinoic acid receptor coactivator): Renal agenesis, bilateral (ORPHA:1848, frequent)
- HSPG2 (heparan sulfate proteoglycan 2): 1p36 deletion syndrome (ORPHA:1606, occasional)
- ITCH (itchy E3 ubiquitin protein ligase): Syndromic multisystem autoimmune disease due to Itch deficiency (ORPHA:228426, occasional)
- ITGA8 (integrin subunit alpha 8): Renal agenesis, bilateral (ORPHA:1848, frequent)
- ITPR3 (inositol 1,4,5-trisphosphate receptor type 3): immunodeficiency 133 (OMIM:621254, 1/1)
- KCNAB2 (potassium voltage-gated channel subfamily A regulatory beta subunit 2): 1p36 deletion syndrome (ORPHA:1606, occasional)
- LUZP1 (leucine zipper protein 1): 1p36 deletion syndrome (ORPHA:1606, occasional)
- MITF (melanocyte inducing transcription factor): Waardenburg-Shah syndrome (ORPHA:897, very frequent)
- MMP23B (matrix metallopeptidase 23B): 1p36 deletion syndrome (ORPHA:1606, occasional)
- MNX1 (motor neuron and pancreas homeobox 1): Currarino syndrome (ORPHA:1552, occasional)
- MYO5B (myosin VB): microvillus inclusion disease (OMIM:251850)
- NOTCH3 (notch receptor 3): Infantile myofibromatosis (ORPHA:2591, frequent)
- PDGFRB (platelet derived growth factor receptor beta): Infantile myofibromatosis (ORPHA:2591, frequent)
- PDPN (podoplanin): 1p36 deletion syndrome (ORPHA:1606, occasional)
- PRDM16 (PR/SET domain 16): 1p36 deletion syndrome (ORPHA:1606, occasional)
- PRKCZ (protein kinase C zeta): 1p36 deletion syndrome (ORPHA:1606, occasional)
- RERE (arginine-glutamic acid dipeptide repeats): 1p36 deletion syndrome (ORPHA:1606, occasional)
- RET (ret proto-oncogene): Renal agenesis, bilateral (ORPHA:1848, frequent)
- SKI (SKI proto-oncogene): 1p36 deletion syndrome (ORPHA:1606, occasional)
- SMARCAL1 (SNF2 related chromatin remodeling annealing helicase 1): Schimke immuno-osseous dysplasia (ORPHA:1830, very rare)
- SOX10 (SRY-box transcription factor 10): Waardenburg-Shah syndrome (ORPHA:897, very frequent)
- SPEN (spen family transcriptional repressor): 1p36 deletion syndrome (ORPHA:1606, occasional)
- SPINK5 (serine peptidase inhibitor Kazal type 5): Netherton syndrome (OMIM:256500, 1/1)
- STAT1 (signal transducer and activator of transcription 1): STAT1-related autoimmune enteropathy and endocrinopathy-susceptibility to chronic infections syndrome (ORPHA:391487, very frequent)
- STAT3 (signal transducer and activator of transcription 3): STAT3-related early-onset multisystem autoimmune disease (OMIM:615952, 5/13)
- UBE4B (ubiquitination factor E4B): 1p36 deletion syndrome (ORPHA:1606, occasional)
- WNT9B (Wnt family member 9B): Renal agenesis, bilateral (ORPHA:1848, frequent)
